GO term: membrane invagination
Species: Canis lupus familiaris
Database: Gene Ontology annotations
Description: The infolding of a membrane.
Identifier: GO:0010324
Parent terms: is a membrane organization
Child terms with annotated genes: engulfment of target by autophagosome (1); plasma membrane invagination (24)
Aspect: biological process
Evidence codes: IEA electronic annotation

Genes annotated directly: involved in, IEA (4):
CHMP2A, CHMP4A, FCHO2, HGS

Further genes annotated to more specific terms (25):
ADGRB1, AIF1, ALKBH4, ARHGAP25, BIN2, CDC42, CLCN2, FCGR1A, HAVCR1, LOC486082, MSR1, MYH9, PLK1, RHOA, SH3BP1, SMURF1, SNX18, SNX33, SNX9, SPIRE1, SPIRE2, THBS1, XKR4, XKR7, XKR8
